GO term: melanocyte migration
Species: Mus musculus
Database: Gene Ontology annotations
Description: The orderly movement of melanocytes from one site to another, often during the development of a multicellular organism. A melanocyte is a pigment cell derived from the neural crest. It contains melanin-filled pigment granules, which give a brown to black appearance.
Identifier: GO:0097324
Parent terms: is a epithelial cell migration
Aspect: biological process
Evidence codes: IMP mutant phenotype

Genes annotated directly (2):
- Kit (Kit proto-oncogene receptor tyrosine kinase): involved in, IMP PMID:15067126
- Zeb2 (zinc finger E-box binding homeobox 2): involved in, IMP (occurs in skin epidermis) PMID:24769727
